decreased brain iron level
Mus musculus, Mouse Genome Informatics, Mammalian Phenotype annotations of single-gene genotypes

reduction in the amount of iron present in the brain tissue

Identifier: MP:0020366
Synonyms: reduced brain iron level
Parent terms: is a abnormal brain iron level; is a decreased iron level

Genes whose perturbation gives this phenotype (1):
- Ireb2 (iron responsive element binding protein 2): Ireb2<tm1.1Eal>/Ireb2<tm1.1Eal> PMID:24896637
